Organism: Rattus norvegicus
Source: miEAA, GO Annotations indirect mature

microRNAs (1):
- rno-miR-17-5p

microRNA set: positive regulation of T cell mediated cytotoxicity (GO:0001916)
